# protein homooligomerization

Organism: Saccharomyces cerevisiae S288C
Source: Gene Ontology annotations
Aspect: biological process
Evidence codes: IDA direct assay; IEA electronic annotation

The process of creating protein oligomers, compounds composed of a small number, usually between three and ten, of identical component monomers. Oligomers may be formed by the polymerization of a number of monomers or the depolymerization of a large protein polymer.

Genes annotated directly (4):
- TSA2 (thioredoxin peroxidase TSA2): involved in, IDA PMID:41807831; IEA
- MRX16 (Mrx16p): involved in, IEA
- DNM1 (dynamin-related GTPase DNM1): involved in, IDA PMID:21170049
- TSA1 (thioredoxin peroxidase TSA1): involved in, IDA PMID:41807831; IEA

Identifier: GO:0051260
Synonyms: protein homooligomer assembly; protein homooligomer biosynthesis; protein homooligomer biosynthetic process; protein homooligomer formation
Parent terms: is a protein complex oligomerization
